# TG(24:1(15Z)/20:4(5Z,8Z,11Z,14Z)/20:4(8Z,11Z,14Z,17Z))

Organism: Homo sapiens
Source: Harmonizome dataset HMDB Metabolites of Enzymes
Set type: metabolite
Association: protein-metabolite associations by manual literature curation
Measurement: association by literature curation

Genes (34):
APOA1, APOA4, APOA5, APOB, APOC3, APOE, CD36, CEL, CES1, CETP, CPT1A, CPT1B, CPT2, DGAT1, DGAT2, LIPA, LIPC, LIPE, LIPF, LIPG, LPL, MGLL, MOGAT1, MOGAT2, MOGAT3,
MTTP, P4HB, PLB1, PNLIP, PNLIPRP1, PNLIPRP2, PNPLA3, PNPLA4, SLC27A1

Link: http://www.hmdb.ca/metabolites/HMDB52232
